# resistance to chemicals: decreased (lawsone)

Organism: Saccharomyces cerevisiae S288C
Source: Saccharomyces Genome Database phenotype annotations

Genes whose perturbation gives this phenotype (4):
- ATG1 (serine/threonine protein kinase ATG1): null, classical genetics, glucose-containing media, sub-MIC concentrations results in severe growth inhibition PMID:31811499
- ATG32 (mitophagy protein ATG32): null, classical genetics, galactose-containing media, sub-MIC concentrations results in severe growth inhibition PMID:31811499
- ATG41 (Atg41p): null, classical genetics, galactose-containing media, sub-MIC concentrations results in severe growth inhibition PMID:31811499; null, classical genetics, glucose-containing media, sub-MIC concentrations results in severe growth inhibition PMID:31811499
- YAP1 (DNA-binding transcription factor YAP1): null, classical genetics, glucose-containing media, sub-MIC concentrations result in an extended lag phase, reduced exponential growth, but similar fina PMID:31811499; null, classical genetics, glycerol-containing media, sub-MIC concentrations results in growth inhibition PMID:31811499

Parent terms: is a resistance to chemicals: decreased
